ZNF225 (Homo sapiens): relations recorded in curated interaction databases

ZNF225 interacts with CUL3 (BioGRID) [PMID 35563538]; DDX39A (BioGRID) [PMID 32393512]; HNF4A (BIND) [PMID 14988562]; IKZF4 (BioGRID) [PMID 33961781]; MAX (BIND) [PMID 12808131]; MYC (BIND) [PMID 12808131]; SPDL1 (BioGRID) [PMID 30258100]; TAF1 (BIND) [PMID 12808131]; WFS1 (IntAct) [PMID 32814053]; ZNF221 (IntAct/BioGRID) [PMID 28514442, 33961781].